Organism: Homo sapiens
Source: Enrichr library Rummagene signatures
Set type: gene sets mined from supplementary tables of open-access papers
Resource: https://rummagene.com/

Labelled up (278):
AASS, ABCA5, ADAM23, ADARB1, ADGRV1, AGR2, AGTR2, ALDH1L2, ANK2, ANKFN1, ANTXR2, AP1S3, AQP4, ARHGEF28, ARMCX5-GPRASP2, ASAH2, ASCL1, ASS1, ATF5, ATL3, ATRNL1, ATXN1, AXDND1, BICC1, BLVRA,
BNC2, BZW2, CAB39L, CACNB2, CCDC110, CCDC148, CCDC91, CCR5, CCRL2, CCSAP, CD38, CD84, CD9, CDC14B, CDC14C, CDC42BPB, CDH18, CHODL, CHPT1, CLEC4C, CLRN1, CMKLR1, COL4A3, COL4A4, CPVL,
CRADD, CSMD1, CTDSP2, CXCL10, CYRIA, DDX60, DENND1B, DGKB, DHRS2, DISC1, DNAH9, DNMT3A, DOCK4, DTX3L, EBF2, EDNRB, ENC1, EPSTI1, ESR1, ESRP1, FADS3, FAM13A, FAM13C, FAR2, FBLN2,
FBXL7, FGD4, FGF13, FHL2, FN1, FNDC3B, FOXO1, FOXO3, FRY, FUCA2, FYN, GABRG1, GAS7, GBP1, GBP2, GBP3, GNA15, GPM6B, GPRASP2, GRAMD4, GREM2, GRIA3, GRIA4, GRIK2, GSTP1,
HDAC9, HGF, HOMER1, IFI35, IFI44, IFI44L, IFIT1, IFIT1B, IFTAP, IL13RA2, IL18R1, IL1RAPL1, IL6, IPCEF1, ISG15, ISG20, ITGBL1, ITM2C, ITPRID2, JAK1, KCNMA1, KCNT2, KDM6A, KRAS, LATS2,
LGALS3, LGALS8, LHX9, LRP12, LRRC4C, LRRK2, LSAMP, LZTFL1, MAP4K3, MARCHF1, MC4R, MCM3AP, MED13L, MITF, MME, MPP7, MT1X, MT2A, MTUS1, MX1, MX2, MYL1, MYO1H, NAGPA, NALF1,
NCKAP1, NCOA1, NELL2, NFIL3, NHS, NLRP12, NLRP4, NLRP5, NLRP9, NRXN1, NRXN3, NXF3, OAS1, OAS2, OAS3, OASL, ODAD2, PARP12, PARP9, PBX1, PCDH15, PCYOX1, PDE10A, PDE3A, PDE4B,
PDGFRL, PDP1, PEX5, PEX5L, PHC1, PHF11, PIK3C2G, PKIB, PLCL1, PPM1H, PRDM1, PRICKLE1, PRKACB, PRSS51, PSD3, PTK2, PTPRD, PTTG1IP, RAB27A, RAB4A, RABGAP1L, RAPGEF5, RBFOX1, RBM19, RERGL,
RIMBP2, RIMS2, RNF157, RNF24, ROBO1, ROR1, RPH3A, RPL3L, RSPO2, RTP4, RUNX1, SAMSN1, SCARB2, SEL1L3, SEMA3E, SERPINE2, SGCD, SGMS1, SH2B2, SHANK2, SIPA1L2, SIX1, SLC18B1, SLC41A1, SLC9A2,
SLC9A9, SLCO4A1, SLFN12, SLFN12L, SLFN5, SNTB1, SPAG17, SPINK13, SPTA1, ST3GAL6, STAT1, STAT4, TANC1, TBC1D30, TBC1D8, TCTN2, TENM1, TENM3, TENT5C, TFCP2, TFEC, TLR7, TLR8, TNFRSF1A, TNFSF10,
TOX3, TRHDE, TRIM36, TRPM8, TSHZ2, TSPAN13, TTC28, TTC7B, TTYH2, TUFT1, TVP23A, TWSG1, UNC13D, USP18, USP41P, USP6NL, UST, VNN1, VWA5A, VWDE, WFS1, WWOX, XAF1, ZEB2, ZNF462,
ZNF521, ZNF569, ZNF790

Gene set: PMC9586123-peerj-10-13986-s002.xlsx-UP FC1 5 Cys Vs control-ensID
Study: PMC9586123
